Transcription factor: ELF1 (E74 like ETS transcription factor 1)
Species: Homo sapiens
Database: ChEA3 tissue library, colon
Content: genes co-expressed with the factor in samples of this tissue

Co-expressed genes (300):
EDEM3 CDC42SE2 IQGAP1 GPRIN3 NCOA2 EPS15 TUT7 ADD3 KMT2E ITSN2 AFTPH STK17B ATP11B RNF19A ARID4A RBL2 LMBRD2 SHOC2 PELI1 ZNF217 NRIP1 LIMA1 CAST GOLGB1 FAM107B
MIA3 BMP2K FCHO2 PPP4R3B TAOK3 IRF8 RP2 SLC41A2 GCC2 CD2AP RESF1 BROX SKAP2 CCDC186 GOLIM4 MGAT4A HECA LY75 CFTR MIER1 SMARCA2 OTULINL PJA2 ERAP1 KIF16B
KLF3 CRYBG1 CYLD KDM4C GIPC2 RP11-488L18.4 POF1B NCOA4 FGD4 AFF1 FAM135A RPS6KA3 XRN1 PLS1 TRAPPC10 MECOM MAP3K1 LYST ANKRD12 EIF2AK3 MAML3 LACC1 BACH1 GPBP1L1 FOXO1
SNAP23 IQGAP2 CLCN3 PRLR EXOC1 RASA2 PTGER4 FNDC3A CREBL2 TM9SF2 ATP2B1 VPS4B VPS36 TC2N DENND1B PLD1 HIPK1 CNOT6L NUMB CNST FRMD4B LPIN2 DTX3L KMT5B ARHGAP26
AKAP9 LYSMD3 ITGA4 BCL2 NR3C2 RBM47 IPMK PAG1 ATP8B1 MTMR3 SH3BGRL2 PKP2 RC3H1 SPTBN1 CLINT1 SARAF SH3GLB1 PRDM2 CDH17 SLC25A24 SKIL A1CF FMN1 DSC2 ABI1
PNRC2 DOCK10 AKAP13 ZBTB38 GAB1 DPP8 RAB8B RALGAPA2 CCDC88C SEL1L ATXN7 MAML2 PLEKHG1 SACM1L EEIG2 HNMT ZNF33A GNA13 RAB11FIP1 GALNT3 SACK1B SEL1L3 SNX4 PIK3CG AHR
ERBIN FNIP2 HBP1 TGOLN2 MAOA EEA1 CHMP1B SUSD6 KLF5 MACO1 LRRFIP1 GALNT4 DDX60 CELF2 GFPT1 XK SLC35F5 CARMIL1 ZNF841 JMJD1C PANK3 TMEM87B CNTRL PARP4 TMF1
KDM7A NFKB1 BICRAL MBNL3 CD164 DUSP16 UTRN VPS13C DOP1A ADAM28 STAT3 FBXO34 ZNF654 GOLGA4 PIGN ZSWIM6 LGR4 MTM1 SMIM14 NCOA3 PCGF5 PDCD6IP LRRC19 GCNT1 ZFAND6
SFMBT2 CCDC68 HEATR5B PTPN22 SATB1 GPCPD1 MARCKS UBL3 MAN1A1 SOS2 FAR2 LTN1 UBE2J1 ZBTB1 TBC1D23 CTSS ARFGEF1 NHSL1 SPG11 HIVEP1 APAF1 CREBRF GVINP1 DENND4C GUCY2C
PNRC1 ACBD5 EPB41 BIRC2 PTPRK ATP8A1 MYO1E PSEN1 HIVEP2 MTMR10 EFCAB14 ST6GAL1 NDFIP2 IRF2 VIL1 INO80D MTND4P23 MAP7 MAP3K2 AFDN PDCD4 TMEM168 ZNF800 ETV6 TRAF6
SH3D19 FKBP15 KMT2C BRWD3 CDC14A KIDINS220 MEF2A TPD52 EDEM1 CDC42 ACAP2 MFSD1 ITM2B CTNND1 VAV3 ACSL5 STX12 EML4 DSG2 PIKFYVE ACTR2 LY75-CD302 DOCK2 ATOSA MCTP2
GNG12 SSH2 TNKS2 HOOK1 ARHGAP32 TCP11L2 PTBP3 SCP2 SNRK FGL2 NIPBL PARP14 CPEB4 LDLRAD4 BCL10 AP5M1 FNBP1L B3GNT5 TRIM34 RNF38 TM9SF3 ANKHD1 ENTPD5 MIDEAS IFNK
